# CID 2011756

Organism: Homo sapiens
Source: Probes & Drugs

Targets (9):
- FTL (ferritin light chain): biochemical pActivity 4.75
- PRKD3 (protein kinase D3): biochemical pActivity 6.16
- ALDH1A1 (aldehyde dehydrogenase 1 family member A1): biochemical pActivity 4.65
- PRKD2 (protein kinase D2): biochemical pActivity 6.22
- MEN1 (menin 1): biochemical pActivity 4.4
- PRKD1 (protein kinase D1): biochemical pActivity 5.5
- HPGD (15-hydroxyprostaglandin dehydrogenase): biochemical pActivity 4.5
- KMT2A (lysine methyltransferase 2A): biochemical pActivity 4.4
- L3MBTL1 (L3MBTL histone methyl-lysine binding protein 1): biochemical pActivity 4.55
